# oxidative demethylation

Organism: Rattus norvegicus
Source: Gene Ontology annotations
Aspect: biological process
Evidence codes: IBA biological aspect of ancestor; IDA direct assay; IMP mutant phenotype; ISO sequence orthology

The process of removing one or more methyl groups from a molecule, involving the oxidation (i.e. electron loss) of one or more atoms in the substrate.

Genes annotated directly (6):
- Cyp1a2 (cytochrome P450, family 1, subfamily a, polypeptide 2): involved in, ISO
- Cyp2d4 (cytochrome P450, family 2, subfamily d, polypeptide 4): involved in, IMP PMID:19059219; ISO
- Cyp3a18 (cytochrome P450, family 3, subfamily a, polypeptide 18): involved in, IBA
- Cyp3a2 (cytochrome P450, family 3, subfamily a, polypeptide 2): involved in, IDA PMID:12971802; IBA; ISO
- Cyp3a23-3a1 (cytochrome P450, family 3, subfamily a, polypeptide 23-polypeptide 1): involved in, IDA PMID:12971802; IBA
- Cyp3a9 (cytochrome P450, family 3, subfamily a, polypeptide 9): involved in, IBA; ISO

Further genes annotated to more specific terms (3):
Alkbh7, Alkbh1, Jmjd6

Identifier: GO:0070989
Parent terms: is a demethylation
Child terms with annotated genes: oxidative RNA demethylation (3)
